Hantavirus Infections
Rattus norvegicus, Rat Genome Database disease ontology annotations

Infections with viruses of the genus HANTAVIRUS. This is associated with at least four clinical syndromes: HEMORRHAGIC FEVER WITH RENAL SYNDROME caused by viruses of the Hantaan group; a milder form of HFRS caused by SEOUL VIRUS; nephropathia epidemica caused by PUUMALA VIRUS; and HANTAVIRUS PULMONARY SYNDROME caused by SIN NOMBRE VIRUS.

Identifier: DOID:9007533
Synonyms: Hantavirus Infection; Hantavirus infectious disease
Parent terms: is a Bunyaviridae Infections
Child terms with annotated genes: Hantavirus hemorrhagic fever with renal syndrome (10)
Evidence codes: ISO sequence orthology

Genes annotated directly (2):
- Itgb3 (integrin subunit beta 3): ISO PMID:15886525
- Mki67 (marker of proliferation Ki-67): ISO PMID:21795350

Further genes annotated to more specific terms (9):
- Foxp3 (forkhead box P3)
- Il2ra (interleukin 2 receptor subunit alpha)
- Cd163 (CD163 molecule)
- Ifng (interferon gamma)
- Apoc3 (apolipoprotein C3)
- Alb (albumin)
- RT1-Db1 (RT1 class II, locus Db1)
- Il33 (interleukin 33)
- Il1rl1 (interleukin 1 receptor-like 1)
